Organism: Gallus gallus
Source: miEAA, miRBase Seed family mature

microRNAs (1):
- gga-miR-6569-5p

microRNA set: CCCUGUU
